Organism: Mus musculus
Source: miEAA, GO Annotations indirect mature

microRNAs (1):
- mmu-miR-487b-3p

microRNA set: positive regulation of CD80 production (GO:0150145)
